microRNA set: AK3
Species: Homo sapiens
Database: miEAA, miRTarBase mature

microRNAs (25):
hsa-miR-122-5p hsa-miR-124-3p hsa-miR-143-5p hsa-miR-197-3p hsa-miR-2276-5p hsa-miR-24-3p hsa-miR-3135b hsa-miR-324-5p hsa-miR-3652 hsa-miR-4287 hsa-miR-4430 hsa-miR-4469 hsa-miR-4685-3p hsa-miR-4695-3p hsa-miR-504-3p hsa-miR-564 hsa-miR-5693 hsa-miR-5698 hsa-miR-642a-5p hsa-miR-6499-3p hsa-miR-6787-3p hsa-miR-6867-3p hsa-miR-6892-3p hsa-miR-7113-3p hsa-miR-891a-3p
